# Cone-Rod Dystrophy and Hearing Loss 2

Organism: Homo sapiens
Source: Rat Genome Database disease ontology annotations
Evidence codes: IAGP association of genotype and phenotype

Cone-rod dystrophy and hearing loss-2 (CRDHL2) is characterized by retinal dystrophy, with photophobia and progressive reduction in visual acuity, associated with sensorineural hearing loss. CRDHL2 is caused by homozygous or compound heterozygous mutation in the CEP250 gene on chromosome 20q11.(OMIM)

Genes annotated directly (1):
- CEP250 (centrosomal protein 250): IAGP from OMIM; IAGP from ClinVar PMID:16199547; IAGP from ClinVar PMID:24780881; 2 more

Identifier: DOID:9008509
Synonyms: CEP250-RELATED CONDITION; CEP250-RELATED DISORDERS; CRDHL2
Parent terms: is a Cone-Rod Dystrophy and Hearing Loss
